Organism: Homo sapiens
Source: Harmonizome dataset HMDB Metabolites of Enzymes
Set type: metabolite
Association: protein-metabolite associations by manual literature curation
Measurement: association by literature curation

Genes (80):
PIK3CD, PIGT, ATP8B2, PIGB, PIGM, PIP4P1, PLTP, ATP8A1, PLCG1, PTEN, PIGV, CAVIN2, PIGX, PLCXD3, PIGF, PLCE1, PITPNC1, PIGL, TPTE2, ATP11C, PLSCR4, PIGQ, PIP4P2, ATP8A2, ATP10A,
PIGO, PITPNM3, ATP11A, PIGW, PLCD3, PIK3CG, PIGY, PLCH2, PLSCR3, PLCB2, PIK3CB, PLCXD2, PIGH, ATP8B3, PLCH1, PIGA, PLCD1, PREX1, ACAP1, PLSCR2, PLEKHA8, PLCB4, PITPNM2, PITPNB, PISD,
PLCXD1, ATP8B1, PLCB3, ASAP1, PIK3C3, PIGS, PLA1A, PIK3CA, INPP5D, PITPNA, ATP11B, PLCG2, PLCB1, PIGZ, ATP10B, PLSCR1, PLSCR5, PTDSS2, PLCD4, PITPNM1, PIGN, PIGG, ATP8B4, ATP9A, PIGU,
PIGC, INPPL1, PLCZ1, PTDSS1, ATP10D

Gene set: PI(20:4(5Z,8Z,11Z,14Z)/20:1(11Z))
Link: http://www.hmdb.ca/metabolites/HMDB09898
